PMC6119098 F2
Homo sapiens, Enrichr library PFOCR Pathways 2023

Study: PMC6119098
Set type: genes read from a pathway figure of a published paper
Resource: https://pfocr.wikipathways.org/

Genes (14):
CDH1, SRC, NF2, TAFAZZIN, CRB3, CCN1, LATS2, AREG, AJUBA, CCN2, PATJ, MST1, LAT, LATS1
